Organism: Homo sapiens
Source: Alliance of Genome Resources disease annotations
Evidence codes: IAGP association of genotype and phenotype; IEA electronic annotation

Associated genes (1):
- SLC1A2 (solute carrier family 1 member 2): implicated, IAGP | implicated via orthology, IEA based on Eaat2 (Dme), slc1a2b (Dre)

Disease: developmental and epileptic encephalopathy 41
A developmental and epileptic encephalopathy characterized by onset in the first days or weeks of life of seizures, severely impaired psychomotor development, and brain anomalies including delayed myelination, thin corpus callosum, and cerebral atrophy that has material basis in heterozygous mutation in the SLC1A2 gene on chromosome 11p13.
Identifier: DOID:0080442
Synonyms: DEE41; early infantile epileptic encephalopathy 41; EIEE41; SLC1A2-related condition
Parent terms: is a early infantile epileptic encephalopathy; is a autosomal dominant disease; is a developmental and epileptic encephalopathy
